# NAD-cap decapping

Organism: Caenorhabditis elegans
Source: Gene Ontology annotations
Aspect: biological process
Evidence codes: IBA biological aspect of ancestor

Cleavage of the 5'-NAD-cap of an RNA. The NAD-cap is present at the 5'-end of some RNAs in both bacetria and eukaryotes. While it promotes RNA stability in bacteria, it promotes RNA decay in eukaryotes.

Genes annotated directly: involved in, IBA (10):
- C37H5.14 (Decapping nuclease)
- dom-3 (Decapping nuclease dom-3)
- eol-1 (Decapping nuclease)
- F07H5.10 (Decapping nuclease)
- M01G12.14 (Decapping nuclease)
- M01G12.7 (Decapping nuclease)
- M01G12.9 (Decapping nuclease)
- Y47H10A.3 (Decapping nuclease)
- Y47H10A.4 (Decapping nuclease)
- Y47H10A.5 (Decapping nuclease)

Identifier: GO:0110155
Parent terms: is a RNA decapping
